Organism: Homo sapiens
Source: Enrichr library PheWeb 2019
Set type: genes mapped to variants associated with a trait
Resource: http://pheweb.sph.umich.edu/

Genes (15):
- NRXN1 (neurexin 1)
- DAB1 (DAB adaptor protein 1)
- GUCY2C (guanylate cyclase 2C)
- HEMK2 (HemK methyltransferase 2, ETF1 glutamine and histone H4 lysine)
- RGS22 (regulator of G protein signaling 22)
- MZT1 (mitotic spindle organizing protein 1)
- ACTN2 (actinin alpha 2)
- GATA3 (GATA binding protein 3)
- VWF (von Willebrand factor)
- SORCS3 (sortilin related VPS10 domain containing receptor 3)
- NFIA (nuclear factor I A)
- H4C16 (H4 histone 16)
- YPEL5 (yippee like 5)
- SDK1 (sidekick cell adhesion molecule 1)
- FAM43A (family with sequence similarity 43 member A)

Gene set: Apnea
